# cartilage disease

Organism: Mus musculus
Source: Alliance of Genome Resources disease annotations
Evidence codes: IEA electronic annotation

A connective tissue disease that is located in cartilage.

Associated genes (2):
- Bmp4 (bone morphogenetic protein 4): implicated via orthology, IEA based on BMP4 (Hsa)
- Mmp3 (matrix metallopeptidase 3): marker via orthology, IEA based on Mmp3 (Rno)

Further genes annotated to more specific terms (255):
Cyp26b1, Cant1, Ufsp2, Sh3pxd2b, Rab10, Rpl10, Dym, Mitf, Rpl10l, Cog4, Ptpn11, Cep120, Gnat2, Far1, Dync2i1, Ttc21b, Col9a3, Hapln1, Alppl2, Mapk1, 2700049A03Rik, Cfap410, Gna11, Wnt7a, Sox9,
Bcl2, Slc39a13, Bpnt2, Rab33b, Sec24d, Rnf146, Acvr2a, Sfrp4, Npr2, Aff3, Crtap, Mbtps1, Col11a2, Rab3d, Serpinf1, Tgfb2, Sox11, Ext2, Chst3, Smarcal1, Bax, Alpi, Sp7, Acan, Rbm10,
Donson, Col2a1, Smpd3, Gnao1, Golgb1, Ppib, Bmpr1b, Abcc9, Ccd, Tbce, Ift140, Mbtps2, Msmo1, Lrrk1, Lrp5, Ddrgk1, Rab3a, Ccn6, Pde4d, 4933427D14Rik, Fgfr3, Gnat1, Matn3, Hhat, Mir140,
Fgf4, Pcyt1a, Gna14, Ryr1, P3h1, Srp54a, Lifr, Pthlh, Pex7, Lbr, Inppl1, Extl3, Cebpb, Mmp9, Kcnj8, Col10a1, Ano5, Mymk, Gnaz, Fas, Acp5, Kif7, Col9a2, Pes1, Trappc2,
Tbxas1, Comp, Bmp1, Mims1, Ift81, Gna12, Ift43, Gnai2, Suco, Rpl3, Adamtsl2, Ift52, Map3k7, Kdelr2, Col1a2, Exoc6b, Sbds, Dynlt2b, B3galt6, Tapt1, Mesd, Slc10a7, Trpv4, Lmbr1, Smad4,
Trps1, Sparc, Gnpat, Gpx4, Slc26a2, Xylt1, Intu, Rab8b, Sgms2, Tmem38b, Col11a1, Nppc, Trip11, Mtap, Gdf5, Eri1, Prkg2, Fkbp10, Gnai3, Fam111a, Kif22, Rab3b, Gnas, Plod2, Shox2,
Agps, Nkx3-2, Srp54c, Wdr19, Tgds, Ifitm5, Gnal, Rpl13, Pop1, Col1a1, Slc35b2, Flnb, Cdkn1c, Cbfb, Ext1, hpmd, Ccdc134, P4hb, Dync2li1, Evc2, Gpc6, Phldb1, Tgfb1, Sh3bp2, Flna,
Eif6, Bgn, Slc35d1, Fn1, Tonsl, Eif2ak3, Sik3, Smarcad1, Ltbp3, Igf1, Gnai1, Gna15, Bnip1, Gnaq, Fig4, Mymx, Ebp, Rab13, Evc, Srp54b, Hspg2, Fbn1, Papss2, Ctsk, Tgfbr1,
Prkar1a, srt, Col9a1, Pcnt, Chst11, Lonp1, Fgfr1, Pex5, Rmrp, Hdac6, Trappc2b, Alpl, Ddr2, Rab3c, Spred2, Tyrobp, Ltbp4, Atf2, Ift80, Serpini2, Wnt1, Rmp64, Nans, Ihh, Pth1r,
Mmp13, Dync2h1, Serpinh1, Plcb3, Ift172, Nek1, Rab8a, Tent5a, Fzd2, Wdr35, B3gat3, Gnat3, Dync2i2, Ccn2, Gata3, Igfbp3, Runx2, Nsdhl, Msx2, Slc13a1, Rab12, Nmnat1, Pisd, Pam16, Gna13,
Creb3l1, Akp3, Tfrc, Extl1, Efl1

Identifier: DOID:1222
Synonyms: cartilage diseases; cartilage disorder; chondropathy
Parent terms: is a musculoskeletal system disease; is a connective tissue disease
Child terms with annotated genes: autosomal recessive cutis laxa type IC (1); Tietze's syndrome (1); osteochondrodysplasia (254)
